Gene set: ESLICARBAZEPINE ACETATE
Species: Homo sapiens
Database: Harmonizome dataset DGIdb Drug Targets 2026
Link: https://dgidb.org/results?searchType=drug&searchTerms=ESLICARBAZEPINE ACETATE
Set type: drug
Association: protein-drug associations by data aggregation and curation
Measurement: association by data aggregation

Genes (11):
- AADAC (arylacetamide deacetylase)
- SCN7A (sodium voltage-gated channel alpha subunit 7)
- SCN11A (sodium voltage-gated channel alpha subunit 11)
- SCN3A (sodium voltage-gated channel alpha subunit 3)
- SCN4A (sodium voltage-gated channel alpha subunit 4)
- SCN2A (sodium voltage-gated channel alpha subunit 2)
- SCN8A (sodium voltage-gated channel alpha subunit 8)
- SCN1A (sodium voltage-gated channel alpha subunit 1)
- SCN10A (sodium voltage-gated channel alpha subunit 10)
- SCN9A (sodium voltage-gated channel alpha subunit 9)
- SCN5A (sodium voltage-gated channel alpha subunit 5)
